Organism: Homo sapiens
Source: ChEA3 tissue library, cervix
Content: genes co-expressed with the factor in samples of this tissue

Co-expressed genes (300):
PDCD6IPP2, RPLP0P2, ST18, TNFSF14, TNFRSF9, AP006285.1, AP006285.2, FAM177A1, ZNF726, GTF2IRD2, GAPDHP72, ZNF829, FAM221A, SENP2, RAB21, ZNF20, ZNF439, ABHD1, RP11-113I24.1, CLEC1A, RP11-2I17.1, GPR85, KCNG4, SLC24A4, CCDC27,
DCUN1D3, IPO5P1, ZNF843, SYT5, RP11-58E21.1, ZNF677, ZNF253, RP11-1016B18.1, CLEC3A, LRRC57, CTB-134H23.3, IGHVII-30-43, CHST5, MR1, AC111200.2, UTP11, RP11-333E13.4, BCDIN3D, RSPH3, TIPE3, SULT2A1, ZBTB8B, SVIP, ZNF716, SLC11A1,
RP11-229P13.2, ATP1A4, ZNF321P, WNT3, CFAP107, RCSD1, DLEC1, LY6G5C, ITIH5, TMEM106A, WDR17, OLA1P2, CA5A, ZNF567, SLC36A2, PSTPIP1, AL353898.1, UPB1, HYLS1, E2F3P2, PCDHA5, RNF157, C6orf141, SDC3, PPM1K,
AMD1P4, COX18, LRRC25, RP11-390M11.1, NWD1, SLC60A1, CCL5, FTLP10, DZANK1, CD47, CEP112, SRSF12, TSLIG1, PDGFA, INIP, RP11-383G6.4, KCNJ5, ZNHIT1, ZNF793, ZSCAN5A, TCF23, RP11-586D19.1, LIPT1, TMEM266, DNAH9,
RP13-198D9.4, AS3MT, ZNF540, CDKAL1, DEMA1, AC092933.4, TRIM69, CCNB3P1, SPN, DOCK8-AS1, DMC1, SSTR2, KCNJ6, LRTOMT, AARD, BCAS4, RP11-43P5.1, MYL10, ZIM3, CALCOCO2, GUSBP5, TRAPPC4, FCRL2, NOS2P3, CCL22,
RASGRP3, PAK3, TBCCD1, SAG, ZNF669, PTPN2, DAND5, OPA3, MDS2, CRX, CFAP299, PCDH11X, TRA2A, SENP7, TAF8, MRPS23, DRAXIN, ZNF506, SNX22, MITD1, PTAFR, SP140L, SLC7A7, PABIR3, SLC30A8,
PTPN7, SLC19A3, CYP20A1, ZNF875, CRCP, RP11-473P24.2, DYNC2LI1, DACT3, SLFN12L, CFAP97D1, RPGRIP1, RPS20P22, ZNF826P, GABRB3, LYPD5, CALCRL, NPFFR1, TTYH1, SLC4A8, PRSS27, TSLIG3C, KIAA1210, SNX29P2, KCNJ3, GAL3ST4,
GNG4, GABPB2, ZNF527, IDO2, CCDC24, TMEM130, SCARF1, RUBCN, ZC3H12D, IFT22, SH2D3A, POLN, ZNF70, PLA2G4C, TIMM50, UBXN2A, AC073055.2, ZNF90, ZNF724, LRRC69, CELP, ZNF713, C8orf34, MYOG, RP5-1000K24.2,
HNRNPA1P54, CCDC69, N4BP2L1, PCDHGA8, COL9A1, PCDHA9, UBTFL9, SPACA9, ZDHHC24, DEPDC4, USP9Y, TLR7, GSTT4, ZNF101, KBTBD12, RP4-701O16.5, RP11-648O15.1, RP11-302B13.1, AGXT, SNRPD1, LIMS1, EIF1AY, TMEM119, MTFMT, VSIG1,
AC004953.1, GABBR2, MRPL57, KCNA7, HNRNPA3P6, FUT2, TBC1D27P, SFTPB, ACP3, AC074019.2, ZSWIM7, GPR157, ZNF90P3, EFCAB12, ZNF568, ZNF737, SAR1B, SLAMF7, RP11-820K3.3, CATSPERG, SETDB2, SNAPC1, BCL2L14, CPAMD8, ZFP82,
MTND1P10, AC009967.3, ANKRD44, CD209, XXBAC-BCX105G6.12, ERCC4, ZNF487, CYP2B6, ARHGAP42P4, ZNF432, LRMDA, DOCK8, USHBP1, XKR9, CFAP251, CDC5L, MTHFD2P1, RNFT1, ATG10, ASPA, C2, CCDC141, ZNF268, CCDC30, ZNF99,
SAMD5, RP3-499B10.3, LAIR1, SCIMP, FHIT, RIT1, FCN1, BTBD9, IAH1, FREM2, ILKAP, IKZF3, GPRIN3, NIBAN3, OTUD6A, HSP90AB7P, SPINK9, SNRNP35, PRKN, CLEC4E, ZNF556, DDX25, RP11-148O7.2, RP11-154D9.1, RP11-19P22.3

Transcription factor: PKNOX1 (PBX/knotted 1 homeobox 1)
